# GSTCD-AS1

Organism: Homo sapiens
Source: Enrichr library lncHUB lncRNA Co-Expression
Set type: genes whose expression correlates most with the named gene across public RNA-seq samples
Resource: https://amp.pharm.mssm.edu/lnchub/

Genes (100):
- ADAM20 (ADAM metallopeptidase domain 20)
- AGO3 (argonaute RISC catalytic component 3)
- ALMS1 (ALMS1 centrosome and basal body associated protein)
- ANKAR (ankyrin and armadillo repeat containing)
- ANKRD26 (ankyrin repeat domain 26)
- ANKRD30A (ankyrin repeat domain 30A)
- ANKRD36 (ankyrin repeat domain 36)
- ANKRD36B (ankyrin repeat domain 36B)
- ANKRD36C (ankyrin repeat domain 36C)
- ANKRD61 (ankyrin repeat domain 61)
- ARID2 (AT-rich interaction domain 2)
- ASH1L (ASH1 like histone lysine methyltransferase)
- ATAD2B (ATPase family AAA domain containing 2B)
- BAZ2B (bromodomain adjacent to zinc finger domain 2B)
- BDP1 (BDP1 general transcription factor IIIB subunit)
- BIRC6 (baculoviral IAP repeat containing 6)
- BLTP1 (bridge-like lipid transfer protein family member 1)
- BRWD1 (bromodomain and WD repeat domain containing 1)
- C11orf65 (chromosome 11 open reading frame 65)
- CATSPER2 (cation channel sperm associated 2)
- CCDC66 (coiled-coil domain containing 66)
- CCDC7 (coiled-coil domain containing 7)
- CPLANE1 (ciliogenesis and planar polarity effector complex subunit 1)
- DNAH14 (dynein axonemal heavy chain 14)
- GARIN6 (golgi associated RAB2 interactor family member 6)
- GCNT7 (glucosaminyl (N-acetyl) transferase family member 7)
- GDAP2 (ganglioside induced differentiation associated protein 2)
- GPR52 (G protein-coupled receptor 52)
- HAPSTR1 (HUWE1 associated protein modifying stress responses)
- HMBOX1 (homeobox containing 1)
- INO80D (INO80 complex subunit D)
- INTS6 (integrator complex subunit 6)
- KCNRG (potassium channel regulator)
- KIAA0825 (KIAA0825)
- KIF27 (kinesin family member 27)
- KMT2C (lysine methyltransferase 2C)
- KRABD5 (KRAB domain containing 5)
- LCOR (ligand dependent nuclear receptor corepressor)
- MAP3K2 (mitogen-activated protein kinase kinase kinase 2)
- MBD5 (methyl-CpG binding domain protein 5)
- MON2 (MON2 regulator of endosome-to-Golgi trafficking)
- MYSM1 (Myb like, SWIRM and MPN domains 1)
- N4BP2L2 (NEDD4 binding protein 2 like 2)
- NKTR (natural killer cell triggering receptor)
- NOTCH2NLA (notch 2 N-terminal like A)
- OCLM
- OR14A2 (olfactory receptor family 14 subfamily A member 2)
- OR1L6 (olfactory receptor family 1 subfamily L member 6)
- PBOV1 (prostate and breast cancer overexpressed 1)
- PHC3 (polyhomeotic homolog 3)
- PLEKHA3 (pleckstrin homology domain containing A3)
- POU5F2 (POU domain class 5, transcription factor 2)
- PROX2 (prospero homeobox 2)
- PRSS48 (serine protease 48)
- PUS7L (pseudouridine synthase 7 like)
- RC3H1 (ring finger and CCCH-type domains 1)
- REL (REL proto-oncogene, NF-kB subunit)
- SHPRH (SNF2 histone linker PHD RING helicase)
- SLC9C1 (solute carrier family 9 member C1)
- SMG1 (SMG1 nonsense mediated mRNA decay associated PI3K related kinase)
- SPDYE1 (speedy/RINGO cell cycle regulator family member E1)
- SPDYE16 (speedy/RINGO cell cycle regulator family member E16)
- SPDYE2 (speedy/RINGO cell cycle regulator family member E2)
- SPDYE2B (speedy/RINGO cell cycle regulator family member E2B)
- SPDYE5 (speedy/RINGO cell cycle regulator family member E5)
- SPIN2A (spindlin family member 2A)
- SREK1 (splicing regulatory glutamic acid and lysine rich protein 1)
- TAS2R13 (taste 2 receptor member 13)
- TAS2R19 (taste 2 receptor member 19)
- TAS2R20 (taste 2 receptor member 20)
- TAS2R3 (taste 2 receptor member 3)
- TAS2R30 (taste 2 receptor member 30)
- TAS2R31 (taste 2 receptor member 31)
- TAS2R4 (taste 2 receptor member 4)
- TAS2R46 (taste 2 receptor member 46)
- TAS2R50 (taste 2 receptor member 50)
- TET2 (tet methylcytosine dioxygenase 2)
- TVP23C (trans-golgi network vesicle protein 23 homolog C)
- TYW5 (tRNA-yW synthesizing protein 5)
- UBN2 (ubinuclein 2)
- USP45 (ubiquitin specific peptidase 45)
- VMP1 (vacuole membrane protein 1)
- VPS13B (vacuolar protein sorting 13 homolog B)
- VPS13C (vacuolar protein sorting 13 homolog C)
- ZBED6 (zinc finger BED-type containing 6)
- ZBTB37 (zinc finger and BTB domain containing 37)
- ZNF451 (zinc finger protein 451)
- ZNF460 (zinc finger protein 460)
- ZNF484 (zinc finger protein 484)
- ZNF493 (zinc finger protein 493)
- ZNF518A (zinc finger protein 518A)
- ZNF587B (zinc finger protein 587B)
- ZNF678 (zinc finger protein 678)
- ZNF717 (zinc finger protein 717)
- ZNF782 (zinc finger protein 782)
- ZNF81 (zinc finger protein 81)
- ZNF814 (zinc finger protein 814)
- ZNF852 (zinc finger protein 852)
- ZNF891 (zinc finger protein 891)
- ZNF91 (zinc finger protein 91)
